Relations of Homo sapiens CAVIN3 in MSigDB transcription factor motif sets, through Pathway Commons

CAVIN3 has its expression controlled by JUN; MAZ; TEAD1.